chemorepulsion of axon
Canis lupus familiaris, Gene Ontology annotations

The process in which a neuron growth cone is directed to a specific target site in response to a repulsive chemical cue.

Identifier: GO:0061643
Parent terms: is a negative chemotaxis; part of axon guidance; part of cellular response to chemical stimulus
Child terms with annotated genes: chemorepulsion of dopaminergic neuron axon (1)
Aspect: biological process
Evidence codes: IEA electronic annotation

Genes annotated directly (1):
- NTN1 (netrin 1): involved in, IEA

Further genes annotated to more specific terms (1):
- WNT5A (Wnt family member 5A)
